PMC4471781-cas0106-0672-sd7.xlsx-Table S4-Supporting Table S4 RTD-PCR Analysis Of Genes Whose Expression Was Up-Regulated By Microarray Analysis In Peripheral Blood Cells Of PDAC Patients
Homo sapiens, Enrichr library Rummagene signatures

Study: PMC4471781
Set type: gene sets mined from supplementary tables of open-access papers
Resource: https://rummagene.com/

Labelled up (17):
AMIGO2, ARID5B, CD226, CDK6, CST7, DENND1B, DLC1, EIF2AK2, EPS8, FBXO38, FKBP5, HPGD, IFI44, LY6E, MSR1, PPARG, UTY
